# vps26a

Organism: Homo sapiens
Source: Harmonizome dataset GeneRIF Biological Term Annotations
Set type: biological term
Association: gene-biological term associations from literature-supported statements describing functions of genes
Measurement: association by literature curation

vacuolar protein sorting 26 homolog A (S. pombe). This gene belongs to a group of vacuolar protein sorting (VPS) genes. The encoded protein is a component of a large multimeric complex, termed the retromer complex, involved in retrograde transport of proteins from endosomes to the trans-Golgi network. The close structural similarity between the yeast and human proteins that make up this complex suggests a similarity in function. Expression studies in yeast and mammalian cells indicate that this protein interacts directly with VPS35, which serves as the core of the retromer complex. Alternative splicing results in multiple transcript variants encoding different isoforms. [provided by RefSeq, Jul 2008] (NCBI Entrez Gene Database, 9559)

Genes (2):
SNX27, VPS26A
